# JNK cascade

Organism: Danio rerio
Source: Gene Ontology annotations
Aspect: biological process
Evidence codes: IBA biological aspect of ancestor; IEA electronic annotation; IMP mutant phenotype; ISS sequence or structural similarity

A MAPK cascade containing at least the JNK (MAPK8) MAP kinase. It starts with the activation of JUN3K (a MAPK3K), which activates JNKK a MAP2K), which in turn activates JNK. The cascade can also contain an additional tier: the upstream MAP4K. The kinases in each tier phosphorylate and activate the kinases in the downstream tier. The JNK cascade is activated by stress signals, as well as by G protein-coupled receptors, growth factors, and cytokines, and results in cellular responses such as cell proliferation, cell differentiation, apoptosis and inflammation.

Genes annotated directly (3):
- map3k12 (mitogen-activated protein kinase kinase kinase 12): involved in, IEA; IBA
- mapk8b (mitogen-activated protein kinase 8b): acts upstream of or within, IMP PMID:17681137 | involved in, ISS; IBA
- tgfb1b (transforming growth factor, beta 1b): acts upstream of or within positive effect, IMP PMID:28642593

Genes annotated directly: involved in, IBA (7):
- map3k5 (mitogen-activated protein kinase kinase kinase 5)
- map3k7 (mitogen-activated protein kinase kinase kinase 7)
- mapk8ip1a (mitogen-activated protein kinase 8 interacting protein 1a)
- mapk8ip1b (mitogen-activated protein kinase 8 interacting protein 1b)
- mapk8ip2 (mitogen-activated protein kinase 8 interacting protein 2)
- mapk9 (mitogen-activated protein kinase 9)
- si:ch211-1i11.3 (si:ch211-1i11.3)

Identifier: GO:0007254
Synonyms: c-Jun N-terminal kinase cascade; MAPK8 cascade
Parent terms: is a MAPK cascade
